GO term: beta2-adrenergic receptor activity
Species: Bos taurus
Database: Gene Ontology annotations
Description: Combining with epinephrine or norepinephrine to initiate a change in cell activity via activation of a G protein, with pharmacological characteristics of beta2-adrenergic receptors.
Identifier: GO:0004941
Synonyms: beta2 adrenoceptor
Parent terms: is a beta-adrenergic receptor activity
Aspect: molecular function
Evidence codes: IBA biological aspect of ancestor; IEA electronic annotation; ISS sequence or structural similarity

Genes annotated directly (2):
- ADRB2 (adrenoceptor beta 2): enables, IEA; ISS; IBA
- GPR88 (G protein-coupled receptor 88): enables, IEA
